# skin cancer

Organism: Homo sapiens
Source: Rat Genome Database disease ontology annotations
Evidence codes: IAGP association of genotype and phenotype; IEP expression pattern; IMP mutant phenotype; ISO sequence orthology; ISS sequence or structural similarity

An integumentary system cancer located in the skin that is the uncontrolled growth of abnormal skin cells.

Genes annotated directly (8):
- SNAI1 (snail family transcriptional repressor 1): ISS from MouseDO
- ANXA7 (annexin A7): IEP PMID:17708571
- MSH6 (mutS homolog 6): IAGP from ClinVar PMID:26845104
- CRKL (CRK like proto-oncogene, adaptor protein): IEP PMID:16391854
- PML (PML nuclear body scaffold): severity, IMP PMID:19058256
- CHUK (component of inhibitor of nuclear factor kappa B kinase complex): ISO PMID:21755017
- ATR (ATR checkpoint kinase): IAGP from ClinVar PMID:21228398
- SRSF6 (serine and arginine rich splicing factor 6): IEP PMID:24440982

Further genes annotated to more specific terms (230):
ABI3BP, ACAA2, ACADL, ADAM23, AFF4, AGT, ALCAM, ALYREF, ARHGAP44, ARID5B, ARPC1B, ASIP, ATF2, ATP5PB, BAP1, BASP1, BIRC2, BNC2, BRAF, BRCA2, C1QA, C1QTNF1, CAV1, CCDC152, CCL2,
CD40, CD68, CDK4, CDKN2A, CHAF1B, CHCHD7, CHD3, CHEK2, CHGA, CLPTM1L, CNR1, COA3, COA7, CREB1, CREB5, CRNKL1, CSPG4, CTCF, CTLA4, CTNNB1, DCLRE1A, DCP1B, DDR1, DDX5, DHX15,
DIO2, DNMT3B, DSC2, DUSP10, EDN1, ELK3, EML1, ERBB2, FAABTP, FAM234A, FANCA, FANCD2, FARP1, FAT1, FBN3, FBXW7, FGF10, FGFR3, FMO2, FNBP1L, FSCN1, FYN, GALNT15, GJB6, GLI1,
GLI2, GPX1, GPX8, GRM1, GRM5, GSTM1, GSTT1, GTF2I, HHIP, HIF1A, HMGN1P38, ICAM1, IDH1, IFT88, IGF2BP1, IGF2BP2, IL6, INPP4A, IRS4, IRX1, JMJD6, JUN, KNSTRN, KRT17, KRT5,
LATS1, LEF1, LGR5, LITAF, LMAN1, LOC100507346, LOC110806263, LOC126806658, LOC130001603, LOC130002131, LOC130002132, LOC130002133, LOC130004614, LOC130008148, LOC130062899, LPL, LRIG3, LRRCC1, LTBP1, MARCHF9, MARCKSL1, MC1R, MEX3A, MGAT5, MIR21,
MIR6759, MITF, MMP1, MMP11, MMP2, MMP9, MPPED1, MRE11, MT-TH, MT-TS1, MYC, MYCN, MYH9, NAIP, NBAT1, NLRP1, NNMT, NODAL, NOTCH1, NOTCH2, NRAS, NUDCD1, NXN, OCA2, OGG1,
OSCP1, PALM, PAX6, PDCD4, PELI2, PIK3CA, PLAG1, PNMA1, POLH, POT1, PPP6C, PROCR, PTCH1, PTCH2, PTEN, PTH, PTPN14, PYCR2, RAB28, RAC3, RASA1, RB1, RBP1, RGCC, RN7SL776P,
ROCK1, RPE65, RUNX1T1, SCAMP5, SETBP1, SH3BP4, SHH, SHOX2, SLC38A12, SLC45A2, SLC7A2, SLC9D1, SLCO2A1, SMO, SNORA75, SOBP, SOX18, SOX4, SPA17, SPON2, SRGAP1, SSR3, STAT3, STK11, STMN1,
SUFU, SYNJ1, TBX1, TBX3, TERT, TGFB2, TGFBR1, TGS1, TM4SF1, TMEM170A, TMEM176B, TMEM217, TP53, TP73, TRIL, TSPAN31, TUBA1A, TYR, UBAC2, UST, VASH2, VCAN, VDR, VPS37D, WBP1L,
WHR1, XPA, XRCC3, XRCC5, XRCC6

Identifier: DOID:4159
Synonyms: cancer of skin; cancer of the skin; CA - skin cancer; malignant neoplasm of skin; melanoma and non-melanoma skin cancer; skin cancers
Parent terms: is a integumentary system cancer; is a Skin Neoplasms
Child terms with annotated genes: sweat gland cancer (2); skin carcinoma (180); skin melanoma (61)
